glycolipid catabolic process
Homo sapiens, Gene Ontology annotations

The chemical reactions and pathways resulting in the breakdown of glycolipid, a class of 1,2-di-O-acylglycerols joined at oxygen 3 by a glycosidic linkage to a carbohydrate part (usually a mono-, di- or tri-saccharide).

Identifier: GO:0019377
Synonyms: glycolipid breakdown; glycolipid catabolism; glycolipid degradation
Parent terms: is a glycolipid metabolic process; is a lipid catabolic process; is a carbohydrate derivative catabolic process
Child terms with annotated genes: galactolipid catabolic process (4); glycosphingolipid catabolic process (21)
Aspect: biological process
Evidence codes: IEA electronic annotation; IMP mutant phenotype; ISS sequence or structural similarity; NAS non-traceable author statement

Genes annotated directly (4):
- FUCA1 (alpha-L-fucosidase 1): involved in, ISS
- SCARB2 (scavenger receptor class B member 2): involved in, NAS PMID:40159502
- GBA1 (glucosylceramidase beta 1): involved in, NAS PMID:40159502
- NAGA (alpha-N-acetylgalactosaminidase): involved in, IMP PMID:9741689; IEA

Complexes and other annotated entities (1):
- GBA1-SCARB2, lysosomal trafficking complex: involved in, NAS PMID:40159502

Further genes annotated to more specific terms (21):
- GALC (galactosylceramidase)
- GBA3 (glucosylceramidase beta 3 (gene/pseudogene))
- GLB1 (galactosidase beta 1)
- NEU3 (neuraminidase 3)
- SMPD1 (sphingomyelin phosphodiesterase 1)
- GLA (galactosidase alpha)
- ARSA (arylsulfatase A)
- GBA2 (glucosylceramidase beta 2)
- PNLIPRP2 (pancreatic lipase related protein 2 (gene/pseudogene))
- PSAP (prosaposin)
- SUMF1 (sulfatase modifying factor 1)
- ENPP7 (ectonucleotide pyrophosphatase/phosphodiesterase 7)
- HEXA (hexosaminidase subunit alpha)
- NEU4 (neuraminidase 4)
- NEU1 (neuraminidase 1)
- NEU2 (neuraminidase 2)
- GM2A (ganglioside GM2 activator)
- SUMF2 (sulfatase modifying factor 2)
- M6PR (mannose-6-phosphate receptor, cation dependent)
- HEXB (hexosaminidase subunit beta)
- LCT (lactase)
